alternative oxidase activity
Arabidopsis thaliana, Gene Ontology annotations

Catalysis of the oxidation of ubiquinol by diverting electrons from the standard electron transfer chain, transferring them from ubiquinol to oxygen and generating water as the product.

Identifier: GO:0009916
Parent terms: is a oxidoreductase activity, acting on diphenols and related substances as donors, oxygen as acceptor
Aspect: molecular function
Evidence codes: IBA biological aspect of ancestor; IDA direct assay; IEA electronic annotation; ISS sequence or structural similarity

Genes annotated directly (7):
- AOX2 (alternative oxidase 2): enables, IEA; IBA; ISS PMID:11434463
- NDB2 (NAD(P)H dehydrogenase B2): enables, IDA PMID:31409698
- IM (Alternative oxidase family protein): enables, IEA; IBA; ISS PMID:15032871
- AOX1D (alternative oxidase 1D): enables, IEA; IBA
- AOX1B (alternative oxidase 1B): enables, IEA; IBA; ISS PMID:9349280
- AOX1A (alternative oxidase 1A): enables, IDA PMID:15642340; IEA; IBA
- AOX1C (alternative oxidase 1C): enables, IEA; IBA; ISS PMID:9349280
